# protein localization to basolateral plasma membrane (GO:1903361)

Organism: Caenorhabditis elegans
Source: WormEnrichr library GO Biological Process AutoRIF
Set type: genes linked to the term through PubMed papers that mention both

Genes (33):
ifb-2, ehbp-1, unc-112, erm-1, cnb-1, unc-98, crp-1, unc-101, pat-6, agef-1, lin-2, unc-97, pkc-3, lin-7, arf-1, let-60, lin-10, atn-1, che-14, pbo-1, cdc-42, rab-10, ajm-1, unc-95, glr-1,
pat-4, let-23, pat-3, nhx-2, lin-3, rab-8, let-413, pbo-4
